Gene list: klu
Species: Drosophila melanogaster
Database: FlyEnrichr library GO Molecular Function 2018
Set type: genes annotated to a Gene Ontology molecular function

Genes (59):
- Antp (Antennapedia)
- Blimp-1 (Blimp-1)
- Boh1 (Buddy of Hmr 1)
- cad (caudal)
- CG1024 (uncharacterized protein)
- CG10462 (uncharacterized protein)
- CG11456 (uncharacterized protein)
- CG12071 (uncharacterized protein)
- CG12299 (uncharacterized protein)
- CG12769 (uncharacterized protein)
- CG14710 (uncharacterized protein)
- CG15011 (uncharacterized protein)
- CG1529 (uncharacterized protein)
- CG2116 (uncharacterized protein)
- CG3032 (uncharacterized protein)
- CG31224 (uncharacterized protein)
- CG31612 (uncharacterized protein)
- CG3815 (uncharacterized protein)
- CG4360 (uncharacterized protein)
- CG7987 (uncharacterized protein)
- crc (cryptocephal)
- dati (datilografo)
- dmrt11E (doublesex-Mab related 11E)
- dpn (deadpan)
- dsx (doublesex)
- E(spl)m5-HLH (Enhancer of split m5, helix-loop-helix)
- E(spl)mdelta-HLH (Enhancer of split mdelta, helix-loop-helix)
- EcR (Ecdysone receptor)
- esg (escargot)
- eve (even skipped)
- foxo (forkhead box, sub-group O)
- ftz (fushi tarazu)
- HHEX (Hematopoietically expressed homeobox)
- HLH4C (Helix loop helix protein 4C)
- Hr78 (Hormone-receptor-like in 78)
- Hr96 (Hormone receptor-like in 96)
- l(1)sc (lethal of scute)
- l(3)73Ah (lethal (3) 73Ah)
- Max (Max)
- ova (ovaries absent)
- Pbp49 (PSEA-binding protein 49kD)
- pho (pleiohomeotic)
- phol (pleiohomeotic like)
- Phs (Phaser)
- Ptx1 (Ptx1)
- repo (reversed polarity)
- sage (salivary gland-expressed bHLH)
- Sidpn (similar to Deadpan)
- sna (snail)
- Sry-beta (Serendipity beta)
- Sry-delta (Serendipity delta)
- Su(H) (Suppressor of Hairless)
- Tbp (TATA binding protein)
- toy (twin of eyeless)
- Trf (TBP-related factor)
- Trf2 (TATA box binding protein-related factor 2)
- Ubx (Ultrabithorax)
- Utx (Utx histone demethylase)
- vvl (ventral veins lacking)
